Organism: Homo sapiens
Source: Gene Ontology annotations
Aspect: molecular function
Evidence codes: IBA biological aspect of ancestor; IDA direct assay; IMP mutant phenotype

Genes annotated directly (3):
- GPHN (gephyrin): enables, IMP PMID:9990024
- MTARC1 (mitochondrial amidoxime reducing component 1): enables, IDA PMID:20861021; IBA
- MTARC2 (mitochondrial amidoxime reducing component 2): enables, IDA PMID:20861021; IBA

GO term: nitrate reductase activity
Catalysis of the reaction: nitrite + acceptor = nitrate + reduced acceptor.
Identifier: GO:0008940
Parent terms: is a oxidoreductase activity, acting on other nitrogenous compounds as donors
